Set: SLEEP DURATION (LONG SLEEP)
Species: Homo sapiens
Database: Enrichr library GWAS Catalog 2025
Set type: genes mapped to variants associated with a trait
Resource: https://www.ebi.ac.uk/gwas

Genes (10):
- CAMTA1 (calmodulin binding transcription activator 1)
- FTO (FTO alpha-ketoglutarate dependent dioxygenase)
- JAML (junction adhesion molecule like)
- JHY (junctional cadherin complex regulator)
- KANSL1 (KAT8 regulatory NSL complex subunit 1)
- MPZL2 (myelin protein zero like 2)
- MPZL3 (myelin protein zero like 3)
- PAX8 (paired box 8)
- PDE4D (phosphodiesterase 4D)
- RAB3C (RAB3C, member RAS oncogene family)
